Set: GOBP_GLYCOPROTEIN_METABOLIC_PROCESS
Species: Homo sapiens
Database: MSigDB 2026.2.Hs, GO biological process
Description: glycoprotein metabolic process
Exact source: GO:0009100

Members (374):
NUDT14, GORAB, B3GNT5, MIR31, A4GNT, ALG1, NPC1, MPDU1, SLC35B2, C20orf173, POFUT1, MGAT5, MGAT3, FBXO2, PRKCSH, B3GNT3, HBEGF, RPN2, HS3ST3A1, ST6GALNAC2, GALNT5, ALG10B, DSEL, MOGS, CHST15,
SYVN1, GALNT11, ALG10, TRIM13, PMM2, MIR147A, B3GNT4, ST3GAL3, PLOD3, SRD5A3, UGDH, ALG8, C1GALT1C1, CTNNB1, GNPTAB, UGGT1, GOLPH3, LARGE1, POGLUT3, COG7, RFT1, POFUT3, B3GALT9, TMTC4, RXYLT1,
CSGALNACT2, TET2, MIR101-1, FBXO44, CHPF, NCCRP1, ADAMTS12, RNF185, HS6ST2, CHST12, GALNT13, IDUA, PXYLP1, B3GNT9, DPM3, GALNTL6, MIR153-1, SOAT1, HGSNAT, NUS1, CHST13, B3GNT7, B3GALT5, B3GALNT1, TET3,
MAN1C1, FUT8, EXT2, CST3, ARFGEF1, B3GALT4, MIR20A, MAN1A2, RNF139, AGA, CHST2, ST6GALNAC6, DPM1, ST6GAL1, MGAT2, B4GALT7, GALNT16, HIF1A, CCDC134, NEU4, BMPR1B, ARSB, HS3ST1, IDS, MGAT4A,
STT3B, IGF1, NDST2, CSGALNACT1, GANC, GALNT9, POMT2, MAN2A2, FUT2, ST6GALNAC1, CHST10, XXYLT1, EOGT, DOLPP1, GALNT18, DSE, ADAM10, B3GALT2, FKTN, DHDDS, FUT1, GALNT7, HS3ST3B1, XYLT1, MGAT4D,
ALG12, ANGPT1, B3GNT8, CHST7, SGSH, B3GLCT, CCL21, C1GALT1C1L, SERP1, TMEM260, APCS, HS6ST1, CHST3, ERP44, HS3ST5, GALNT2, SLC2A10, NGLY1, OST4, COG3, POFUT4, DPAGT1, CNMD, ST3GAL1, GCNT2,
GXYLT2, POGLUT2, MIR106A, MIR455, ATP7A, TRAK2, NEU2, TMTC2, POMGNT2, GALNT10, XYLT2, MAN2B1, ST3GAL2, MESD, FKRP, OGT, ALG5, CHST5, B3GNT2, ST8SIA1, GALNT6, GALNT17, GALNT4, GALNT12, HEXA,
ALG1L2, CHSY3, NDST1, ENGASE, UST, SLC35A4, FBXO17, CANT1, FUT3, MGAT4B, GAL3ST1, ALG11, HPSE, ST3GAL5, CHSY1, SULF1, TM9SF2, GCNT3, RAMP1, RNF5, GANAB, B3GAT2, JAK3, TMTC3, B3GALT6,
EDEM2, B3GALNT2, ACOT8, CHST11, OSTC, POMGNT1, EDEM3, ST8SIA4, B3GNT6, CHST6, BACE2, SLC35G3, MIR520C, GDPD5, TMEM59, B4GALT1, HYAL4, SLC35D2, ADAMTS7, ST3GAL6, GALNT1, GMPPB, ITM2A, COLGALT1, TUSC3,
TMEM258, RAB1B, CHST14, GCNT1, CHST1, ADAMTS13, MANBA, B3GALT1, HS6ST3, GALNS, RAB1C, CHST4, ALG3, ST6GALNAC4, ITM2C, ADAMTS4, TRAK1, GCNT4, POMT1, FBXO27, POMK, NDST3, MIR144, B4GALT4, FUT5,
FOXL1, FBXO6, NECAB1, ADAMTS20, MGAT4C, NAGLU, MAGT1, TET1, AGO2, EXTL1, B4GALT5, KRTCAP2, MGAT5B, HYAL1, PPARD, SLC35A1, HS3ST6, CCL19, MIR17, ITM2B, MAN2B2, OGA, GLB1, RNF103, MGAT1,
MAN2A1, DPM2, PCSK6, FUT9, ST3GAL4, MMP12, ALG14, HS3ST2, POFUT2, HS3ST4, GNPTG, SLC10A7, NECAB2, FUT4, POGLUT1, RAB1A, RECK, EXTL2, AMFR, STT3A, DAD1, ST8SIA2, EXTL3, HPSE2, TNIP1,
B4GALNT2, GATA1, ST8SIA5, LARGE2, ST8SIA6, EXT1, CRPPA, MAN1B1, DDOST, FUT7, GNS, UGGT2, BMPR2, IL33, ABCA2, CHP1, B3GAT1, GAL3ST3, FUT6, ENTPD6, UBE2J1, PGM3, MEST, DERL3, GXYLT1,
GAL3ST2, EDEM1, MIR181B1, B4GAT1, ALG13, AQP11, NDST4, GALNT3, GOLGA2, PLCB1, GPC1, MARCHF6, CHST8, GALNT8, TMTC1, PMM1, GUSB, MIR298, BTK, SLC39A8, HS2ST1, ST8SIA3, B3GAT3, SULF2, CTSL,
ENTPD5, GALNT14, MAN1A1, ST6GALNAC3, CHPF2, MIR644A, GLCE, ABCA7, ALG9, GAL3ST4, ST6GALNAC5, MIR323A, GALNT15, ALG6, RPN1, ACER2, HEXB, ALG2, PTX3, NECAB3, ST6GAL2, FAM20B, TCF7L2, CHST9
